# strand invasion (GO:0042148)

Organism: Homo sapiens
Source: miEAA, GO Annotations indirect mature

microRNAs (209):
hsa-miR-103a-3p, hsa-miR-107, hsa-miR-1207-5p, hsa-miR-122-3p, hsa-miR-1224-3p, hsa-miR-1228-3p, hsa-miR-124-3p, hsa-miR-1250-3p, hsa-miR-1271-3p, hsa-miR-1273h-5p, hsa-miR-1285-3p, hsa-miR-1301-5p, hsa-miR-1304-3p, hsa-miR-1306-5p, hsa-miR-1343-3p, hsa-miR-142-3p, hsa-miR-1470, hsa-miR-149-3p, hsa-miR-155-5p, hsa-miR-186-5p, hsa-miR-1909-3p, hsa-miR-1915-3p, hsa-miR-192-5p, hsa-miR-193b-3p, hsa-miR-197-3p,
hsa-miR-1976, hsa-miR-212-5p, hsa-miR-214-5p, hsa-miR-215-5p, hsa-miR-219a-1-3p, hsa-miR-221-3p, hsa-miR-23a-5p, hsa-miR-23b-3p, hsa-miR-23b-5p, hsa-miR-24-3p, hsa-miR-25-3p, hsa-miR-26b-5p, hsa-miR-302c-3p, hsa-miR-302c-5p, hsa-miR-30b-3p, hsa-miR-3117-3p, hsa-miR-3133, hsa-miR-3149, hsa-miR-3160-3p, hsa-miR-3169, hsa-miR-3174, hsa-miR-3187-3p, hsa-miR-3187-5p, hsa-miR-3189-3p, hsa-miR-3190-5p,
hsa-miR-3192-5p, hsa-miR-32-5p, hsa-miR-324-5p, hsa-miR-328-3p, hsa-miR-338-3p, hsa-miR-34a-5p, hsa-miR-363-3p, hsa-miR-367-3p, hsa-miR-3672, hsa-miR-3675-3p, hsa-miR-3685, hsa-miR-3686, hsa-miR-3689a-3p, hsa-miR-3689b-3p, hsa-miR-3689c, hsa-miR-3689d, hsa-miR-371a-5p, hsa-miR-371b-5p, hsa-miR-372-5p, hsa-miR-373-5p, hsa-miR-377-5p, hsa-miR-378a-5p, hsa-miR-384, hsa-miR-3925-3p, hsa-miR-3926,
hsa-miR-3934-5p, hsa-miR-4267, hsa-miR-4279, hsa-miR-4282, hsa-miR-4284, hsa-miR-4294, hsa-miR-4321, hsa-miR-4325, hsa-miR-4435, hsa-miR-4454, hsa-miR-4469, hsa-miR-4487, hsa-miR-4537, hsa-miR-455-3p, hsa-miR-4667-3p, hsa-miR-4668-5p, hsa-miR-4676-5p, hsa-miR-4684-5p, hsa-miR-4701-5p, hsa-miR-4710, hsa-miR-4712-5p, hsa-miR-4722-3p, hsa-miR-4726-3p, hsa-miR-4728-5p, hsa-miR-4735-5p,
hsa-miR-4757-5p, hsa-miR-4759, hsa-miR-4763-3p, hsa-miR-4772-3p, hsa-miR-4775, hsa-miR-4778-5p, hsa-miR-4786-5p, hsa-miR-490-3p, hsa-miR-493-3p, hsa-miR-495-3p, hsa-miR-498-5p, hsa-miR-508-5p, hsa-miR-509-3p, hsa-miR-513c-5p, hsa-miR-514b-5p, hsa-miR-5189-5p, hsa-miR-520f-3p, hsa-miR-548s, hsa-miR-550a-3-5p, hsa-miR-550a-5p, hsa-miR-550b-2-5p, hsa-miR-5571-3p, hsa-miR-558, hsa-miR-5582-3p, hsa-miR-5587-5p,
hsa-miR-564, hsa-miR-5688, hsa-miR-5690, hsa-miR-571, hsa-miR-575, hsa-miR-588, hsa-miR-590-3p, hsa-miR-6073, hsa-miR-6086, hsa-miR-612, hsa-miR-615-3p, hsa-miR-616-5p, hsa-miR-636, hsa-miR-6499-3p, hsa-miR-6502-5p, hsa-miR-6512-3p, hsa-miR-6514-3p, hsa-miR-6516-5p, hsa-miR-660-3p, hsa-miR-661, hsa-miR-6720-5p, hsa-miR-6722-3p, hsa-miR-6727-3p, hsa-miR-6742-3p, hsa-miR-6744-3p,
hsa-miR-6746-5p, hsa-miR-6747-3p, hsa-miR-6749-3p, hsa-miR-6752-3p, hsa-miR-6764-5p, hsa-miR-6767-3p, hsa-miR-6771-3p, hsa-miR-6771-5p, hsa-miR-6778-3p, hsa-miR-6779-5p, hsa-miR-6780a-5p, hsa-miR-6783-3p, hsa-miR-6785-5p, hsa-miR-6790-3p, hsa-miR-6799-5p, hsa-miR-6808-5p, hsa-miR-6811-3p, hsa-miR-6813-3p, hsa-miR-6819-3p, hsa-miR-6821-3p, hsa-miR-6840-3p, hsa-miR-6847-3p, hsa-miR-6849-3p, hsa-miR-6851-5p, hsa-miR-6852-5p,
hsa-miR-6858-3p, hsa-miR-6860, hsa-miR-6864-3p, hsa-miR-6872-3p, hsa-miR-6877-3p, hsa-miR-6878-3p, hsa-miR-6883-5p, hsa-miR-6890-3p, hsa-miR-6893-5p, hsa-miR-7-1-3p, hsa-miR-7-2-3p, hsa-miR-7-5p, hsa-miR-7106-5p, hsa-miR-764, hsa-miR-766-3p, hsa-miR-769-5p, hsa-miR-770-5p, hsa-miR-7703, hsa-miR-7847-3p, hsa-miR-7851-3p, hsa-miR-7854-3p, hsa-miR-7855-5p, hsa-miR-7975, hsa-miR-7977, hsa-miR-8083,
hsa-miR-874-5p, hsa-miR-891a-3p, hsa-miR-921, hsa-miR-92a-1-5p, hsa-miR-92a-3p, hsa-miR-92b-3p, hsa-miR-939-3p, hsa-miR-940, hsa-miR-96-5p
